LINC01756
Homo sapiens, Enrichr library lncHUB lncRNA Co-Expression

Set type: genes whose expression correlates most with the named gene across public RNA-seq samples
Resource: https://amp.pharm.mssm.edu/lnchub/

Genes (100):
CSAG2, GDAP2, MAGEA6, PHACTR4, ZNF98, MAGEA12, AGO2, ATF7IP2, TONSL, ZNF492, ZNF91, SPDYE1, ACP6, ALMS1, TRIM17, NOL9, ANKRD61, SSX1, SFMBT1, STK35, ARHGAP39, SPATA31G1, POU2F1, WDR74, ZNF503,
SMAD6, DHX34, MEIS1, TAMM41, OR51B6, ZNF726, GTSF1, RBM38, PBOV1, CCSER1, PRICKLE3, SAGE1, LIPT2, ZNF257, CCNE1, BOLL, SFT2D2, CHORDC1, TMEM69, OR1L6, FAM47A, ZNF121, ZNF730, ZNF66, ZNF695,
ZNF440, UBN2, SGO1, ZNF124, MUC16, CSAG1, ZNF850, CTU1, NR2F6, MAGEA3, ZNF841, TAF4, PTPRU, CSAG3, PASD1, BRD4, ZNF628, MEMO1, ZNF600, SKIL, CFAP47, RNF207, ISYNA1, DNMT3A, OR51I2,
TAF1D, DNAH14, OR8A1, POU5F2, GJA9, DDI2, SASS6, LAMA5, ZNF595, MAK, ARL5B, SLC60A2, SPDYE16, TAS2R13, SPDYE5, ZNF724, SSX7, NHSL3, C2orf68, C1orf159, BICRA, ZFHX3, NAA11, USP42, C20orf144
